Disease: Organophosphorus Poisoning
Species: Homo sapiens
Database: DisGeNET, curated associations
UMLS: C0353676
Class: Injury or Poisoning

Associated genes (4):
- ACHE (acetylcholinesterase (Yt blood group)): score 0.30; CTD; 3 papers
- BCHE (butyrylcholinesterase): score 0.30; CTD; 8 papers
- PEPD (peptidase D): score 0.30; CTD; 1 papers
- PON1 (paraoxonase 1): score 0.30; CTD; 7 papers
